Organism: Homo sapiens
Source: ChIP-Atlas target genes
Method: ChIP-seq peaks within 1 kb of the transcription start site, averaged over public experiments; at most 1,000 genes are listed

Genes ranked by mean peak score (382):
MED16, TMEM259, GSTA4, TTI2, SIRT4, DYNLT2B, WDR74, CCDC107, POLDIP3, DNAJB4, ADARB1, CASC3, C12orf57, PLK5, PARP2, CCDC187, GPR137, TSPOAP1, ASGR2, ECE1, PLPPR2, STAT6, LGR6, SPSB1, ELL,
BBC3, CACFD1, SPATC1L, ADAR, RAB7B, POU2F3, KCNN4, UBE2QL1, WASF2, PHF19, ESPNL, ERAP1, DPF1, ANXA2, ZNF260, LRCH4, FBXO24, TBXA2R, RICTOR, GID4, ATPAF2, VANGL1, CEP192, SPOP, NUP214,
YJU2, SLC2A12, C2CD2, CEP85L, PTPRU, LZTR1, FABP6, THRB, RAB5B, NRSN2, TCP10L, OBSL1, INHA, ZNF565, ZNF146, FCHSD2, PPIL2, GBA1, TRUB2, COQ4, BAG6, CHAC2, ADAMTS10, ERFL, SRFBP1,
NDUFA2, IK, POLR2J3, GAGE2C, GAGE2B, GAGE2A, ZCCHC24, TRMT112, PRDX5, TAL1, PRAME, KCNH2, SCN5A, GP1BB, TPR, ODR4, ITGB3BP, EFCAB7, ITSN1, CRYZL1, PAXBP1, NDUFS3, KBTBD4, RPAP3, RIMBP3C,
RIMBP3B, BBS12, RBSN, GNB2, PRKCD, RBBP5, GCDH, ANP32E, WASHC2C, KISS1, AKT2, LRFN1, PTGS1, JOSD2, GAL3ST4, SP8, SNX32, CCN1, MAPK1, CD300A, SUPV3L1, PPP5D1P, FGD3, CALM3, TRAPPC9,
TMEM248, OCA2, P2RX6, SMN2, SMN1, TFPT, PRPF31, SMG8, SMAP2, TOP3B, GPANK1, CSNK2B, SLC33A1, LUC7L2, FMC1-LUC7L2, FMC1, PITRM1, PRPF3, ZNF383, EIF2D, CCDC97, ATXN7L2, LENG9, GTF2H4, TEX19,
RELT, STAM2, ARSA, KLF6, CHD4, TNPO3, SEPTIN5, AP1G1, PRLH, UFD1, CDC45, TRIP4, CCNI, SSBP1, NUP155, NDUFS7, PIK3R3, NOD2, PRKCI, NME1-NME2, NME1, SLC6A6, RPL37, CRKL, GRWD1,
DIXDC1, BRD7, IL11RA, DUSP10, EIF1AD, BANF1, C19orf48P, MRPL40, HIRA, PLEKHO2, UBE2I, CSDE1, DDX39B, RPS8, RPL15, NKIRAS1, SF3A3, PAN3, CFAP418, INTS7, DTL, ZNF583, ZSWIM9, LIG1, AJUBA,
TMEM242, LMO2, PAK1IP1, HSP90AB1, C6orf52, INTS12, GSTCD, PMF1-BGLAP, PMF1, ZNF408, ARHGAP1, SLC35E2A, KAT5, ZMPSTE24, ZNF335, DNAJB12, DMAC2, ARFGEF2, PTCH1, RBM8A, C19orf53, RUFY3, MST1, ZNF529, TMCC2,
PAFAH2, NUF2, NCBP2AS2, NCBP2, FOXS1, NOP16, HIGD2A, DLAT, BTN3A2, DYNLT4, BTBD19, XPO7, TRIP6, AMPD3, SPRING1, RNFT2, MAP1LC3C, AARS2, SPRED1, SKAP2, INO80C, G6PC3, ZNG1E, ZNG1C, BTN3A3,
KLHL20, DMAP1, ASAH2B, MED15, PIH1D2, NKAPD1, TAMM41, GOSR2, ZFPM2, WDR24, NAGK, DIMT1, BTN2A2, MED24, LSG1, VPS33A, SYNCRIP, POLR3A, MAP4, KNL1, DNAJC28, MRPL27, EME1, ATP5MG, RTBDN,
LMTK3, CTDSPL, SPNS1, SF3B6, FAM228B, AHCYL2, TGM2, MCOLN1, ZNF546, RAD54L, IFNAR1, GTPBP3, THAP7, ACIN1, SNX15, RPL27, MRPS18C, HELQ, SCN9A, GTF2H2C_2, GTF2H2, CCAR2, ZSCAN25, LTN1, H4C3,
PAXX, NUP205, SPAG4, NFIX, NDUFAF1, CDK4, ZC3H4, TEFM, TBX1, RIOK2, POP7, MYL12A, BMS1, RPS3A, IKZF4, CD2BP2, ABCF1, FYRD1, DNAJC16, CSTF2T, RNF43, NCOA7, GABPA, ATP5PF, TIMM17A,
NOS3, LEO1, HPS6, ZWILCH, RPL4, POTEF, NR1H3, HDAC1, ACP2, SDF2L1, RABEP2, CCDC174, ATP6V0E2, SNRPE, KMT2D, DHDDS, TOMM40, RPL5, COMMD4, IFT56, SRSF7, KLHL12, SLC9B1, MRPS15, DLL3,
RGL2, CCNT1, TBC1D30, SZT2, MRPS33, MED8, GNS, SLC35A2, PLEKHG2, SH2B1, LMAN2, CDIPT, TMEM267, MKNK1, TIMELESS, ZNF484, MED18, CALY, SHF, CBLL1, LTA4H, CIMIP5, DLX1, ADPRS, MAP2K1,
STX2, ATP5MC2, TCFL5, ITFG2, ZNF574, SAMTOR, VWA7

Factor: CDC5L (cell division cycle 5 like)
